Compound: OUL232
Species: Homo sapiens
Database: Probes & Drugs

Targets (14):
- PARP3 (poly(ADP-ribose) polymerase family member 3): biochemical pActivity 4.3
- PARP1 (poly(ADP-ribose) polymerase 1): biochemical pActivity 4.82
- PARP6 (poly(ADP-ribose) polymerase family member 6): cellular pActivity 5.11
- TNKS (tankyrase): biochemical pActivity 5.27
- PARP12 (poly(ADP-ribose) polymerase family member 12): biochemical pActivity 6.8
- PARP15 (poly(ADP-ribose) polymerase family member 15): biochemical pActivity 6.92
- PARP2 (poly(ADP-ribose) polymerase 2): biochemical pActivity 5.0
- PARP11 (poly(ADP-ribose) polymerase family member 11): biochemical pActivity 6.62
- TIPARP (TCDD inducible poly(ADP-ribose) polymerase): biochemical pActivity 5.58
- PARP10 (poly(ADP-ribose) polymerase family member 10): biochemical pActivity 6.93
- PARP16 (poly(ADP-ribose) polymerase family member 16): biochemical pActivity 5.47
- TNKS2 (tankyrase 2): biochemical pActivity 5.0
- PARP4 (poly(ADP-ribose) polymerase family member 4): biochemical pActivity 4.96
- PARP14 (poly(ADP-ribose) polymerase family member 14): biochemical pActivity 6.52
